methionyl-tRNA formyltransferase activity
Mus musculus, Gene Ontology annotations

Catalysis of the reaction: 10-formyltetrahydrofolate + L-methionyl-tRNA + H2O = tetrahydrofolate + N-formylmethionyl-tRNA.

Identifier: GO:0004479
Parent terms: is a hydroxymethyl-, formyl- and related transferase activity; is a catalytic activity, acting on a tRNA
Aspect: molecular function
Evidence codes: IBA biological aspect of ancestor; IEA electronic annotation; ISO sequence orthology; ISS sequence or structural similarity

Genes annotated directly (1):
- Mtfmt (mitochondrial methionyl-tRNA formyltransferase): enables, IEA; ISS; IBA; ISO
